Relations of Homo sapiens MAP3K20 in MSigDB transcription factor motif sets, through Pathway Commons

MAP3K20 has its expression controlled by CEBPA; FOXO4; GATA4; HNF4A; LEF1; NF1; NR1H4; NR2F2; POU1F1; POU2F1; RXRB; SRF; VSX1; YY1.